Factor: ESR1 (estrogen receptor 1) (part 17 of 19)
Species: Homo sapiens
Database: GTRD 20.06
Method: at least one ChIP-seq meta-cluster of the factor in the promoter, -1000 to +100 bp from the transcription start site

Bound genes, continued:
ANXA2 CTSH ATP10A-DT CCDC126 RNU6-1266P LINC02253 CELA2A ENSG00000250756 RPL21P102 SACK1A-AS1 LOC124906340 RNU7-2P ENSG00000178146 CXCR5 B3GNT5 AL031600.3 HAO1 LUM ARHGEF17 ENSG00000260451 MIR1912 ENSG00000282897 RN7SL771P LOC124900429 AC012442.2
CHPF2 CSPG4BP KRT18P53 CCDC175 ACE2-DT ENSG00000225216 ERBB4 SLC38A9 FAM174B ENSG00000282912 TXLNG AGBL1 AC027804.1 GIT1 ENSG00000230641 PHGR1 MTND1P8 TP53AIP1 RN7SL337P ENSG00000280032 IGKJ3 ENSG00000232375 SNORA17B ENSG00000249673 ENSG00000278911
KCNJ10 NDUFA5 MAPK9 LOC100422319 KCNE5 LMO3 ENSG00000263606 ENSG00000270618 PSMA6 NDP-AS1 MTND1P9 CACNA1D EBF2 ENSG00000274732 ENSG00000237797 RNU6-1232P ENSG00000232793 S100G WDHD1 PTCHD1 RPL12P43 ENSG00000268193 LZTS3 LINC02611 ENSG00000213297
RNA5SP434 ENSG00000233695 ENSG00000274819 ZCCHC3 RNA5SP103 MIR4757 AL133240.1 ENSG00000282946 ASS1P9 MYG1-AS1 NEGR1 ENSG00000256804 ENSG00000232121 ENSG00000217067 TMBIM4 AC022726.1 C5AR2 WNT5A-AS1 RN7SL520P ACTG1P15 ADORA2B AL034546.1 LINC01443 OIP5 PLAC8
ENSG00000269848 RNU7-26P NPIPB2 ENSG00000228074 RN7SL160P PGAM5 CEP41 CD164L2 CRAT HIKESHIP3 AC009035.1 AC103591.3 RNVU1-4 ENSG00000213087 FAM151B-DT LOC112268270 ENSG00000267852 LAMA3 AL360091.1 TRPV2 DDX39BP2 CEP162 AC006111.3 OR2S1P RBBP8-AS1
OR52A4P LINC01471 RNA5SP94 PRPF40A MIR142HG PHF6 ENSG00000234352 ENSG00000276089 PPP1R35 ENSG00000235756 AC023421.2 ATP6V1G3 GPR199P ENSG00000237632 GTF3C5 CAPN8 AC023906.3 MIR3611 ENSG00000257523 DBR1 RAB11FIP1 RNU6-687P MIR767 KIAA1210 ENSG00000239911
LINC03033 RNU6-450P COG8 AC026333.3 MIR4466 AC091062.1 FBXW8 LINC02730 IGBP1 NDUFAF6 ENSG00000220505 AP003306.2 ZNF44 AC009087.1 ENSG00000232173 DNAJB8 ENSG00000251635 PPP1R27 AC116348.1 ENSG00000215049 AC022188.1 EML1 CCDC15 MIR6129 MIR1266
KCNIP2 CCR10 RTCA GPR156 ENSG00000276073 IGFALS SACK1F ENSG00000272663 LOC124900263 ABCA15P QDPR RNU2-14P AL133353.1 AC079447.1 ENSG00000235200 CHORDC1 BPI VDR AC104794.5 PPP2R5C ENSG00000236018 KRT8P39 IGHVII-53-1 ENSG00000274949 GFER
ENSG00000124593 UST ENSG00000221990 FDPSP7 EBF3 AC012313.9 HTRA4 PIGP LINC00974 LOC100418959 OGFOD2 CHRM1-AS1 IFITM2 AC091489.1 AC018693.1 ENSG00000230485 ENSG00000230992 MEI1 ENSG00000226875 ENSG00000259570 SDR9C7 SLC9A3 RNU6-944P AC106886.3 LOC100421751
ENSG00000224309 ENSG00000260340 TYRP1 AP000692.2 GPBAR1 RNU6-1194P CCDC167 ENSG00000230501 WDR18 MIR7-3HG HMGN3 IGLC6 MBLAC2 RAB2B AC009495.1 ENSG00000250257 ENSG00000224318 AC011455.1 ZNF235 LRRC66 ALG1 AC016700.3 SNU13 NAPGP1 ENSG00000237716
MARK3 RNU6-437P AC012506.3 ENSG00000224908 ENSG00000235369 ENSG00000249216 ENSG00000260271 ENSG00000200832 MIR4472-2 ENSG00000269763 FUNDC1 AP006545.1 ENSG00000215023 ENSG00000283241 ENSG00000225487 LINC01585 USP19 RNASE10 LOC100421116 LOC105375976 LINC01551 LSM1 LOC105378073 ENSG00000240429 RERGL
LOC107984918 IL26 AL031281.2 DAP3 ENSG00000214297 BAZ1A ENSG00000231454 ENSG00000226432 ADPRH MC1R RCL1 PDZPH1P ENSG00000273942 PGM5P3-AS1 MLLT3 RTN4R LINC00523 AC005262.2 MTCYBP6 TRBV11-3 ENSG00000254543 TMEM196 MARK2P4 RNU6-1026P MIR635
UPF3A NDUFS6P1 RPL31P2 MAGEC3 ENSG00000220695 CYB561A3 ENSG00000280356 ENSG00000240634 DNAJC16 ENSG00000270385 ENSG00000176882 ENSG00000258806 AL365181.3 ENSG00000236440 MIR548G FBXO11 DIMT1 AC064807.3 AC010333.3 ENSG00000277881 ATP5PFP4 AL118556.1 ATP5MFP7 MIR6830 RN7SL692P
EIF2B4 LOC100288172 OR5AK3P BRCA2 ENSG00000224467 PES1 ITGB5 KRT18P3 ZNF84 GPR160 AL135937.1 OR7A1P TMEM79 AC026391.1 ENSG00000259467 ENSG00000279425 ENSG00000251445 LINC00448 AC013509.1 AC063977.6 ENSG00000229519 ENSG00000258599 COQ5 ATXN7L3B AL627443.1
RNU6-82P LIMK2P1 SH2D2A SELENOM HNRNPCP3 ZNF711 ENSG00000185221 RN7SL497P IDI2 SUPT4H1 UGT2A1 AL139246.5 AL354674.1 RNA5SP299 ENSG00000235876 IFNL1 RGPD5 CPB2-AS1 RNU6-1111P AC009704.2 NKAPD1 SNHG4 SNORD115-20 UBE2T SPEN-AS1
CCND2 ENSG00000271656 ENSG00000206144 MIR30D RNA5SP351 ENSG00000279259 ENSG00000225900 AL031428.1 LNX1-AS2 ENSG00000218617 PLPP7 RGPD8 AL592431.2 KIF5A STARD4-AS1 AP001972.2 ZFP1 ENSG00000188831 RAC1 VWA1 CRTC1 MAP3K4 POLR2K SNORD14E BBS5
TTC41P CASTOR3P ENSG00000261588 RPL6P20 MIR1282 LINC01797 ENSG00000234016 H4C6 MIR4279 ANKRD35 PGBD4P4 PYGM HIST2H2AA3 PDXDC2P SLC7A2 CARTPT ENSG00000272281 LINC00645 EFCAB13 VPS8 ENSG00000264813 HCFC1 WFDC1 SIX4 ENSG00000279906
MIR4498 ENSG00000278999 TOR1AIP1 FCRLA LINC00543 AP003400.1 LINC02303 ENSG00000270654 ENSG00000234592 RNY1P11 AC092071.1 ENSG00000225387 RN7SL786P FASTKD3 SMIM1 SNORA54 IMMP1LP3 ENSG00000280121 TMEM238 ENSG00000228593 ENSG00000213450 ENSG00000226486 MYL5 SLC24A4 RNA5SP475
ENSG00000243085 POLRMT RN7SL398P TMEM183AP1 ENSG00000181819 ENSG00000204528 FAM41C GSTCD ENSG00000272410 LINC01978 AC010542.4 ENSG00000251508 ZNF18 CHL1 WDR33 ENSG00000225355 ENSG00000267794 ENSG00000249956 CFL1 TUBAP6 RNU6-23P PPP1R9B 5S_rRNA ENSG00000255486 CDC20P1
ENSG00000255471 GRB14 ADAP2 RPS7P1 AC009396.2 ACTBL2 MTND4P16 SMIM45 BICD1-AS1 ENSG00000223946 SLC27A3 MBL1P ENSG00000271283 RNU6-916P AP001775.2 ENSG00000251586 AC079384.1 TOB2 C12orf76 ENSG00000249085 ACSS1 HLA-G EBLN2 CORO2B FMOD
LOC100421782 AL360014.1 NRBF2 RNU6-4P RNU6-715P ENSG00000254774 ENSG00000270084 OR13Z3P LOC105371735 ENSG00000230551 AL360268.2 AL031658.2 AC034229.4 AC006441.1 RNA5SP487 ENSG00000214077 ENSG00000278802 HS6ST1 AC011471.2 MOSPD2 PCDHB16 AC006111.1 MIMT1 ENSG00000249771 AC092902.2
ARL16 ENSG00000277408 ENSG00000272459 RNA5SP181 MIR26A2 RPL27P1 ENSG00000267623 RPLP0P5 RNA5SP231 MOB3B HTR2B LNPEP ENSG00000242152 ENSG00000233419 KLHL18 ENSG00000236365 MIR4497 IGHD4-4 LOC124900540 ENSG00000253385 ENSG00000267557 ENSG00000228928 RTN4RL1 OSTM1-AS1 LINC02316
AC092667.1 CAP2 ENSG00000229827 LURAP1L-AS1 S1PR5 BMS1P22 ENSG00000251299 ENSG00000279742 TACO1 AL022323.4 VSTM2B ENSG00000277103 RPL17P32 SMIM10L2A ZCCHC8 SEC24B-AS1 ENSG00000250618 GBP4 AC116913.1 ENSG00000272911 FGD3 MIR2392 ITPR1-DT AARD ENSG00000280143
AC005160.1 IGHD6-25 SCIRT TMEM218 IGLC4 ENSG00000273782 TAPBPL RTN4IP1 C21orf58 AL356124.2 TBC1D10A AC073476.4 MIR1294 MIR200A AC025465.2 MRPS18B TEF ENSG00000241907 AAAS ENSG00000254596 TTC34 AL121760.1 SETD2 ENSG00000250325 TC2N
CAPN11 GNG5B AC117569.1 HPR CELP AP003774.1 RN7SL177P RNU1-84P AC024587.2 ENSG00000243280 RIPK3 AC106873.1 LNCSRLR AC110716.1 CEBPB-AS1 RPL23AP87 ENSG00000253273 PHLDB1 DPY19L2P5 INIP ENSG00000226220 ENSG00000269243 ENSG00000235352 NT5E AL139246.1
ENSG00000277217 RPL29P35 TRBJ1-2 RPS2P11 AC211476.2 ENSG00000248817 MIRLET7I MIR654 ENSG00000255315 SIRLNT IL1RAPL1 ENSG00000254225 CRLF2 UBE3D SCAND3 LINC02346 RAD54L MRGPRX4 ENSG00000248916 ARVCF ENSG00000226193 ENSG00000271616 AF096876.1 ENSG00000270419 RNU6-316P
ENSG00000233974 ZNF691-DT ENSG00000279757 LINC00106 SMAD6 ENSG00000280406 ENSG00000232855 LOXL2-AS1 AC103949.1 FKBP11 OSR1 CLYBL TRAJ53 PCDHA2 ENSG00000227068 CDKN3 ENSG00000271414 ENSG00000259842 ENSG00000234565 AANAT RNU4-48P RLN3 ENSG00000270495 RPL32P20 ENSG00000232788
SDR16C6P ENSG00000258590 OR8I4P AC036222.1 LINC02017 AL162258.2 ENSG00000250762 SPOUT1 LOC100133316 RNU6-5P ECM2 ATP6V0A1 RNU4-36P IQCF4P RPL34-DT ENSG00000259171 MIR3158-2 MARCOL ENSG00000258881 AC104574.2 RNGTT ENSG00000260469 GPSM1 OR51I2 DCHS2
ENSG00000273485 RNA5SP442 AC114550.2 SH3RF2 RNA5SP117 AL138885.2 LRRC14 RPL32P30 CRACR2A ZDHHC13 AHRR LMNB1-DT BLTP3A ENSG00000269460 STMN1 AF038458.2 PAGE1 ENSG00000230092 PIN4 QRICH2 LINC02610 ENSG00000228067 IL23R TLCD5 ENSG00000258924
GP2 AL583859.1 RBM5 GGA3 PLAGL1 MRFAP1 FAM222A-AS1 ACTL11P LOC124900382 IL36A AC027779.1 ENSG00000224157 SNORD41 ENSG00000249515 RAD9B PABPC3 AC093911.1 ENSG00000256837 ENSG00000225741 AL136295.6 ENSG00000272969 ENSG00000275084 RPIA RNU6-840P TPM3P9
ENSG00000237831 LOHAN2 SH3PXD2B LOC100505985 MIR16-2 PSMB10 DHH-AS1 PLAU TREH ADAM30 TIAF1 UTP15 ENSG00000256155 RN7SL146P SHTN1 ENSG00000236257 SCGB1D2 ENSG00000258809 CEP164P1 MAML3 RPL21P7 SCARA5 ENSG00000246334 MED7 ADAM10
SAV1 NPC2 SKP1P5 ENSG00000220585 ENSG00000237352 SSMEM1 RNU7-82P CEACAMP1 PSORS1C2 NEK6 PRELID3BP8 CD58 ZFAND1 CMC1P2 ENSG00000257464 HLA-Z THYN1 LINC01362 ENSG00000234699 SPATA1 ZDHHC5 ENSG00000278922 CDX1 ZKSCAN5 ENSG00000181101
CTBP2P7 ENSG00000230492 ENSG00000276210 AC127029.2 AREG ZNF337 RNA5SP401 SEMA3B SELENOH LAMC2 LOC101929718 CYP4F35P RN7SL159P MAP3K13 LINC02669 UBE2Q2P7 ENSG00000235424 METTL1 DZIP1L GZMM HSH2D ENSG00000273432 ZBTB11 SLC25A5 KRABD2
SLX4IP PRIM1 DLX2-DT NAGS UBD ENSG00000279845 H3P46 SAXO3 RN7SL762P MIR6835 MAGEB2 SMIM12 TMED7 SLC2AXP1 ODAD1 LOC101928622 MIR3689D2 TYR IGHD5-12 WARS2-AS1 SERPINB2 RNA5SP165 LZIC BCAS1 NAP1L1P1
LOC105375484 SERPINA11 RANBP6 ENSG00000254894 ENSG00000225730 AC091096.1 PGAM1P11 ZNF567 RNU7-99P SCPEP1 RNU6-665P ENSG00000255000 TMEM86A WDR82 MIR3168 RPL24P8 MS4A14 IGLV3-25 RPS12P10 LINC02953 LINC01234 AC005154.4 ENSG00000263798 AL162426.1 KRTAP5-9
AC136188.1 GNL3L TBXA2R RNU6-892P LINC02824 AC076968.1 MBLAC1 AC138028.3 ENSG00000275784 RASA2 NAA16 H4C13 SLC9D1 SULT6B1 ENSG00000253590 CYCSP2 SLC4A1 RNASE13 RNU6-1325P ENSG00000257179 LOC102724323 AC062032.1 FH ENSG00000221930 KRT222
OR52I2 DEFB116 RFPL4AL1 NAP1L1 LINC02293 CDC42SE1 ENSG00000254045 WDR55 GPR39 LOC124900291 PPRC1 AC004263.1 ENSG00000234262 MIR539 ENSG00000232875 ENSG00000281010 SLC5A8 MORF4L2 ENSG00000243583 RNA5S6 ENSG00000254522 MIR4733HG PACRG-AS3 ENSG00000257681 CENPPP1
ENSG00000224556 RFXAP RPL6P1 ENSG00000213063 LOC101927769 ENSG00000265261 ENSG00000260410 LOC124900577 AL034347.1 RN7SL561P MED13L LINC03052 FXYD6 ENSG00000250886 MBTPS1 AL137002.1 CDKL3 ATRAID ENSG00000244199 ENSG00000279942 HLA-E ENSG00000258981 ENSG00000253688 RPL26P29 AC006460.1
ENSG00000184612 ENSG00000237951 ENSG00000279310 ITGA2B ISLR2-AS1 LTBP3 ENSG00000234967 ENSG00000250801 AC063965.1 ENSG00000230337 DYRK1B FAT4 RNU6-1336P ADAMTS12 SLC25A46 XPO5 AC008592.4 ENSG00000227383 AL589642.1 TRIO RNA5SP328 IRS2 RPL35AP10 MAU2 MIR3920
LINC01780 KIF1B GGTLC4P SPANXB1 GOT2P6 RSPO1 RNU6-45P ENSG00000224322 AC007001.1 ENSG00000259275 EMID1 ENSG00000259709 CCR5 MIR5581 PUS7 STOML3 AL360169.1 ENSG00000270748 AC020980.1 OR5AK2 RNU6-466P ENSG00000278020 EIF5 ENSG00000270701 GPR89P
LINC02545 ENSG00000267125 DHX35 AC103853.2 LARP1 OPALIN ENSG00000224948 ZCWPW2 TTYH1 ENSG00000281899 EHMT2-AS1 RPL9P16 ENSG00000196433 ENSG00000279554 RPL37 TEX44 SNORA11 ENSG00000279233 ENSG00000232989 FAR2P1 ENSG00000240271 MARCHF5 GCKR CTNNBL1 TRRAP
AC139795.2 SPA17 PRDM8-AS1 IMMT SLC25A6P4 AC097065.2 HDAC10 MCAT RPL10P18 FMO9P AL354696.1 RAD51AP1 PEBP4-AS1 ZEB1 BLOC1S4 CCDC89 DNMT3L IL17F MTCO1P53 LINC02291 MTCO3P45 AGGF1P9 ENSG00000219757 HOMER1 AC112503.1
ENSG00000268187 AC124944.1 ENSG00000271890 LINC01968 NSMF LOC100288416 AC108482.1 PRKD3-DT ENSG00000278883 RNA5SP159 ENSG00000254064 ABITRAM RNU6ATAC31P ENSG00000202360 AC096992.2 ENSG00000236550 ENSG00000237090 TBC1D3H ENSG00000224031 AC087620.1 PTPRG ENSG00000249284 ZNF286A ENSG00000259371 ENSG00000234931
ENSG00000274813 GABRE ENSG00000223505 NCBP2L P4HA1 FAM217A ENSG00000228938 RNU12 ENSG00000223117 ENSG00000259677 TYW1B ENSG00000264570 AC127537.1 AP003438.1 KPRP RN7SKP99 MYBPH ENSG00000276718 ENSG00000257985 RNA5SP20 RPL10P1 PGAP3 BOLL TTC38 ENSG00000248114
TSPAN13 RPL21P50 AC118755.1 IGHV3-53 ENSG00000251373 ASB15-AS1 RN7SL3 AC090503.2 RN7SL173P ENSG00000264066 NELFB POLR1F ENSG00000248222 NOS2 ABRA FRS3 XRCC1 RNA5SP133 ENSG00000279917 IGF2BP2-AS1 PRKAA1 ENSG00000261645 OPTN EIF1B LINC03017
HEATR6 HAUS8 TUFT1 MAPK8IP3 MPP3 QKI AL356017.1 ENSG00000249686 ENSG00000242849 IMMP1L AC016550.1 ERC2 REG4 TMEM161A MLF1-DT AC000120.1 ENSG00000273171 ENSG00000279098 ZFHX3-AS1 ENSG00000258830 UBFD1 SKIC8 MIR4277 HMGN1P12 AC244250.1
CHMP2B NRXN3-AS2 H1-4 AF111169.1 ENSG00000278009 PROSER3 NOMO1 THSD7B ENSG00000259580 SSH2 NKX6-2 DIO3 LINC02281 RNU6-180P AIRIM E2F4 TMEM41B ENSG00000249460 ISL2 ENSG00000277509 ENSG00000279768 LINC02256 LGALS7B ENSG00000214439 FNDC8
CDC123 ENSG00000258415 EPM2A AF186192.1 BMP5 ENSG00000259532 AC005306.1 RNU6-481P FAM131C PITHD1 CYP1B1 MARVELD3 CMTM6 LINC02679 LTO1P1 AC090983.1 SATB2-AS1 ENSG00000229694 ENSG00000228572 RN7SL658P ENSG00000233674 AC004637.1 ATP12A EMC1-AS1 ENSG00000235282
AL359551.1 OSR2 CALB1 LINC02623 BPHL COMMD3-BMI1 MKNK1 ENSG00000271395 SIGLEC14 ZNF603P FPGT-TNNI3K RPL37P19 BNIP3P34 GPR150 POLR2B RNA5SP304 GRASLND IGHD5-24 FZD10 ENSG00000262728 C9 EDIL3-DT OR7E29P RPL7P52 ABCB5
KRT2 RPL36AP46 APH1B DSCR9 IFNAR2-IL10RB SETBP1-DT UBA2 ENSG00000247381 ALKAL2 GOT2P1 ZNF764 WIPI1 MIR6075 ENSG00000263482 ENSG00000233576 ENSG00000280959 ENSG00000233885 ENSG00000235101 AC104113.1 ENAH KRCC1 AC023632.5 AL138686.1 ENSG00000213594 ENSG00000258743
ZKSCAN2 VIM-AS1 MIR4500 UBQLN1-AS1 SMCR8 SREBF2 CYP3A54P OMP NOS2P4 ACAA2 IFNA13 SLAMF6 AKR1C8 ELF3 ZDHHC19 ADRB3 MED28 ENSG00000253468 AVP ZNF589 AC021439.1 MTCYBP7 PAXIP1 ENSG00000213237 NGRN
LIN28B AC005906.2 PARP11-AS1 ZNF587 LOC107986281 MFAP1 RN7SL720P AC087286.4 P3H1 PDCD1LG2 MIR590 ENSG00000259910 ENSG00000235968 CEP152 ENSG00000253701 OR5F2P AC008758.2 KRT36 ENSG00000228174 MATN1-AS1 ENSG00000226810 RPL7AP11 AC012640.1 TFIP11 H3P36
ENSG00000228078 AC004241.3 MCC ENSG00000259389 ENSG00000219604 LINC01920 HSPH1 SMC2 LOC124902324 LOC124900367 GFY AC024475.1 POLDIP3 AL355001.1 CFAP144 ARFGEF3 USP8 RPL34P24 HDHD5 ENSG00000254150 RPL6P30 ENSG00000267084 ENSG00000275361 LINC01250 ADGRL3
GPC6 ENSG00000235043 BX072579.2 ENSG00000235619 FOXI1 ENSG00000233044 AC010809.2 FAM227A KF459542.1 AC099344.2 AL360181.1 ENSG00000267147 LINC00620 RNU1-108P ZNF849P SOX21-AS1 MTCYBP38 ENSG00000251418 ENSG00000227953 ENSG00000233509 LPAR2 AL033379.1 ABCA5 FBN2 ATP6V0E1P4
ELOC TAP1 ENSG00000276141 WIF1 ENSG00000253341 FILIP1L AL365181.4 SH2D3C ENSG00000271429 TRIM52 ENSG00000187472 GSG1L ENSG00000233733 TBL3 PDCD10 PHF19 REL-DT RNU6-756P RNA5SP75 ENSG00000268336 NACA4P AC091493.1 ENSG00000279814 LINC02900 AC068112.1
ENSG00000269469 ROPN1B PLPPR5-AS1 RPL35AP26 RPL17P9 MIR4499 ENSG00000234350 PPARA H2BC1 PARS2 RNU6-918P CTBP1-AS ENSG00000269755 COL13A1 RPL6P25 ENSG00000276975 ENSG00000253552 AC064874.1 APOO PRKG2 RPL18AP2 PCM1 CEROX1 UQCRBP2 AC008635.1
ENSG00000248162 ENSG00000257303 OR2H1 SHISAL2A LINC01676 RN7SL834P RALY ENSG00000259899 CCDC62 BLOC1S3 AL360091.3 STRA6 ZDHHC11B MTND2P32 PHYHD1 AC003988.1 ENSG00000279952 ENSG00000236890 AP003396.3 RN7SL108P TRAJ40 AC008764.5 ADCY4 ENSG00000233918 MIR1285-2
LNC-RHL1 ENSG00000279229 ENSG00000254223 SLC22A13 ENSG00000235032 AMTN COMMD6 ADIPOR2 LOC112267977 POU2F2 TMEM109-DT LOC100128334 ADGRG1 CNOT4 AC016999.1 ENSG00000213438 LOC101927434 COL1A1 CCDC81 MXRA5 AL050343.3 KCNJ18 RN7SL643P MAP4K1 PTPMT1
ENSG00000237308 RNU6-642P LIN28B-AS1 LOC400748 RNASEH2C LCE5A LRRC39 RNU6-354P SEPTIN9-DT BTBD9-AS1 AL590609.3 AC120053.1 ZNF496 FAM25BP ENSG00000279579 MPPED2 ENSG00000279459 ENSG00000249013 AL355802.3 LOC102724511 IGHV3-79 AL157400.1 AC023511.1 ENSG00000276058 AC074050.2
IGHV3-60 AC005261.3 HOXB5 PPFIA1P1 MIR4255 LOC124900203 AL136526.1 ENSG00000230546 RN7SKP32 MOB3A SCARNA13 RNU6-442P AL121757.2 RNA5SP63 LINC01778 SNORA63D GC RNU6-273P ENSG00000231123 AC092171.2 RNA5SP465 SH3TC2 LPAR3 AL390835.1 AC120042.1
GPR137 ENSG00000275069 ENSG00000259179 AAMP GSTZ1 LOC124900516 AC012081.1 SLC1A4 AC023302.1 TCP1 AC008050.1 AL356414.1 OR5H14 ENSG00000231228 ENSG00000269737 ENSG00000200867 IGHV3-6 PRSS30P ENSG00000271119 SPRYD7 DPY19L2 ENSG00000136315 MCCD1P1 MRPS9-AS2 ENSG00000225182
SALRNA3 RNU6-1143P LINC01695 MRPL18 TNFSF13 RNA5SP216 FAM217B TMEM123 ENSG00000263017 LAIR2 AL049796.1 AC139712.3 RN7SKP155 SNORA7A MIR6813 RNF180 LOC124900282 ENSG00000243832 ENSG00000151327 JMJD7-PLA2G4B SELENOOLP AL360270.3 ENSG00000256343 COBLL1 PDCD4
ENSG00000218189 RNU6-313P PIK3R3 AC002553.1 PRR27 PLCE1-AS2 ENSG00000140650 LRRC26 OR52R1 ENSG00000256763 SH3PXD2A-AS1 CNN2 MIR31HG RAB44 AC024614.1 H3P34 ENSG00000283584 POPDC1-AS1 RPL13AP3 LINC02243 ENSG00000253810 SERPINF1 ENSG00000279005 LOC124900275 SCMH1
IGBP1C LSAMP SNORA59A RN7SL75P DLC1 PMPCB ENSG00000260669 LOC124904631 ACCS LINC00561 ZNF850 TLE4 ENSG00000257545 AC084125.4 CHP1 ENSG00000279354 LOC93429 ENSG00000264031 CD163 CNTLN AC008040.5 ENSG00000283257 RNU7-53P LY96 YJU2B
CDRT15P3 ENSG00000266256 USF2 MGAT5B GPR87 FAM234B ENSG00000219529 ENSG00000267173 ENSG00000228340 RDUR MIR5708 AC034187.1 AC104984.2 ANAPC10 MED8 ENSG00000229155 LOC645967 CAPN1 BTBD8 LOC124904808 VPS11 SPOPL AL354707.1 AF233439.2 RNU6-716P
AC006547.3 ENSG00000255231 MTREX CST3 MIR3131 RHOJ ENSG00000232794 AC022916.1 MDC1-AS1 NRG3 AC090164.2 CEP250 ENSG00000225039 DVL1 ENSG00000227538 ENSG00000237980 RNU2-17P RNA5SP82 ZCCHC17 CUL3 LOC102723708 AL157831.2 LOC124904917 CTBP1 AC092916.1
MIR8057 AC004542.2 SLC9A3-OT1 ANXA5 Z97652.1 DHRS4L1 AL162399.1 DDI1 LOC105372348 ENSG00000272367 ATM FOXD2-AS1 AC004852.2 PTCD1 PGAM1P5 ENSG00000240231 ENSG00000233492 FLJ20712 ENSG00000225345 ENSG00000228776 ENSG00000159239 ACAA1 ALDH6A1 THBS3 RPL21P119
ENSG00000254953 ENSG00000272980 CASP10 ENSG00000237748 ENSG00000239523 ZNF502 ELP3 EXOC3L2 HKDC1 ENSG00000253257 RNU7-121P SPON2 AC073626.1 ENSG00000234460 AC245140.2 ENSG00000262692 ADAMTS7 AL355537.1 IL17B ENSG00000270412 ENSG00000243095 CNOT11 ENSG00000255022 PSAT1P3 TPK1
ENSG00000270714 EIF2B1 ENSG00000237493 ENSG00000259023 ENSG00000283187 ENSG00000220660 RPL15P4 MIR1302-3 AC092542.1 PATE1 LOC102724159 AL390961.1 LMO2 GPATCH1 PLA2G7 ENSG00000253364 AC083806.3 AC005856.1 ENSG00000189145 ENSG00000214051 CEP19 MMACHC GNL3LP1 ENSG00000266535 API5
ENSG00000226040 ETV4 ENSG00000228450 ENSG00000227508 AC027277.2 APBA2 RNU6-163P ENSG00000227799 NAIF1 ENSG00000197185 TRAJ17 TAF7 MIR138-1 MORC1 RIMKLB ENSG00000244310 KRT71 ENSG00000257246 PPP1R9A FBXW10 LOC124900521 ENSG00000282327 ENSG00000179342 ENSG00000281344 KIF2B
LAPTM4B PRAG1 ENSG00000251516 AL133553.1 RPL8 OLFML1 LOC124900188 TRBV7-2 ENSG00000248538 AC079015.1 ENSG00000278013 LINC02345 DBIL5P LOC105377543 ENSG00000264662 RN7SL574P ENSG00000236712 RN7SL97P ENSG00000268879 RPS3AP7 AC006480.2 ENSG00000245768 MIR1913 INF2 MICOS10-DT
ENSG00000234946 ENSG00000228959 BPNT2 AL450468.1 ETHE1 ENSG00000233143 LINC02420 ENSG00000234911 RNU6-666P HMGB1P13 AC104184.1 ENSG00000249746 AC011815.1 ITGA8 DGCR5 ENSG00000236569 RPS10P5 AP1S2 ZFP36 CCDC146-AS1 ENSG00000203397 HIP1R ENSG00000258491 ENSG00000256630 IGHJ1P
ENSG00000223511 RPL27P12 DNAAF5 RPL10AP1 MIR4667 AP001160.4 ENSG00000258507 NAA10 ENSG00000270914 PLEKHM1P1 C1orf226 RNU6-362P ENSAP1 LINC01132 CBR4 ENSG00000261423 AL365184.1 RNY4 ENSG00000244088 TMPO ENSG00000250906 LINC01853 FAM222A TUBB8P4 TTC36-AS1
AL359238.1 ENSG00000268163 ENSG00000261315 KRABD5 AL358613.2 PPP1R11 CTRC ENSG00000179038 AP000919.4 PRR23B ENSG00000278752 ENSG00000273340 ENSG00000235997 ENSG00000270954 MIR129-2 TMEM131 LSM4 LMBR1L ENSG00000254593 ENSG00000272772 RN7SL352P TRAJ3 LINC02054 LOC644269 DNAAF9
GAPDHP50 TNS1 MCEE ZNF300 LOC105377730 ENSG00000213174 IGKV2-4 DTX3 RPSAP70 ENSG00000233480 EEFSEC TTC4P1 CFAP184-OT1 DANCR LOC100129847 SNX22 TGIF2 FECH MIR1256 AP001922.6 RGSL1 UBE2V1P12 ZNF74 ENSG00000213486 MIR634
CYP4F33P ENSG00000225026 ENSG00000224339 TLR1 RNU6-42P PSORS1C1 UBE2FP3 LINC00632 PNPLA1 ENSG00000282949 RNU1-35P ENSG00000273806 AC073342.2 DOCK7-DT PRRT3 ENSG00000272556 IFNA20P ENSG00000270975 ENSG00000234177 THAP2 C1QL3 WDR12 MRPL30 RPL27P10 ENSG00000215351
RNU6-954P RPL7P47 LINC00574 ENSG00000199719 LOC102724019 MIR3196 ENSG00000258776 SNORD111 ENTPD6 KRTAP20-1 MPV17 ACTE1P GOLGA6A PGK1P2 RABGAP1L RPL7AP70 TTK KRT42P ENSG00000229118 ENSG00000234871 RPL36AP41 MIOS ENSG00000274919 TRAV8-4 CPAMD8
ZBTB35 XKR6 APC2 ENSG00000233672 ENSG00000250603 ATP2C2-AS1 POTEF DNAJC2 ENSG00000251405 LOC124900349 SPINK4 CRYBB2 SNORD48 ZNHIT6 AC005291.2 MRPS31P5 HECW2-AS1 AC105105.2 TRAJ42 SPMIP1 ENSG00000268729 LINC02292 ZDHHC9 SLC49A4 HHATL-AS1
MIR4645 INHBC ENSG00000237655 LINC03046 COX6A2 ZC3H7B AL354977.2 ENSG00000228823 ENSG00000223965 AL162511.1 TRAJ44 TMED4 ENSG00000254735 MDGA1 ENSG00000261227 RPL7AP43 ENSG00000237259 TRMT10BP1 SHISAL1 MIR3149 SLC22A31 ENSG00000238048 ENSG00000270503 AC025437.5 COX7CP4
KRT16P6 ENSG00000271629 RTEL1 ENSG00000256271 RPL26P32 AC010145.1 AC020910.5 DOCK10 RPL31P25 DEPTOR ENSG00000234142 FARSB LOC101927588 RPL7AP74 ENSG00000250517 RNU6-1061P RPL10P2 AP002360.3 RPL23A RN7SL785P STIM2 AP003123.1 ENSG00000268438 NEXN MIR6814
ABCA4 ENSG00000250191 FASTKD1 ENSG00000279251 ENSG00000271526 KITLG AL356309.2 IFNK ENSG00000277465 PCDHGC4 PRRT4 ENSG00000261326 PKNOX1 CNTN3 ALPP AK2P1 WSB2 VSNL1 ENSG00000226361 FAXDC2 NUDT16L2P CA11 AADACP1 CLK2 LOC124902709
NSL1 RNF14 SSC5D MIR218-1 AC114776.1 AL590787.1 ENSG00000266076 RN7SL178P IGHD6-6 ENSG00000234932 TEX13D LINC02613 SLC1A7 ZNF623 MIR1538 ZNF658 ENSG00000164053 AC025810.1 ARHGAP5 ATF1 NDUFA5P3 LGALS16 ENSG00000254897 ENSG00000248365 PPCDC
RPA1 NAA20 LINC02288 PPP4R2P2 GBF1 ENSG00000215102 RASL11B LOC124903416 CHMP4B AC090957.1 AP3S1P1 AL161716.1 PLEKHF1 MYOD1 ENSG00000237729 CCNG2P1 ENSG00000266865 LOC124902573 ENSG00000234984 AC005042.2 SNORD1B ENSG00000235586 ENSG00000260892 ADO MIR3147HG
RNU6-638P LONRF2P1 CLCN7 ENSG00000277171 ENSG00000280371 LCE3E LOC100130121 RNU6-1294P RNA5SP422 CPQ AC097504.2 RPL14P1 LINC02764 MMP15 H1-3 RFPL4AP5 TRIM51 ENSG00000254396 RPS3AP36 MTND2P8 ENSG00000224946 ZNF804B MAST3 CLTA AP000547.3
ARHGEF6 RPS15AP25 ENSG00000233990 SNORA24B ENSG00000278643 TMEM151B AC009097.3 KRT74 RPL31P20 LINC01890 RN7SKP287 AC099329.1 MTCH2 ENSG00000269069 AC010641.1 MIR941-5 TRBV4-1 ENSG00000283519 ENSG00000260944 GDF5 ENSG00000214429 LAMB3 USP32P1 LOC105375851 RABAC1
MIR6077 LOC101927450 AC004223.4 AL583805.2 Z93930.2 ENSG00000230882 ENSG00000233723 COL26A1 BTBD7P2 RNU6-2 ENSG00000258790 ENSG00000254240 PJVK ENSG00000241035 ZNF655 EFTUD2 AC093599.1 C5orf24 RPS19BP1 RILPL1 CTRL MAP3K20 ENSG00000228215 ENSG00000233333 ACTG1P25
ATP5PBP8 ENSG00000279281 BACE1 CLEC20A ENSG00000239614 GALNT7 ENSG00000279106 PKIA-AS1 AL359397.1 CALHM5 LHX4 ENSG00000248452 LINC00469 AL356489.2 OR7E38P ENSG00000280220 YPEL3 TFAP4 ENSG00000241073 CCDC150 AL022341.2 TRUB1 IMMP2L ENSG00000179997 MMP19
RN7SL688P RNY3P2 AC005329.3 RNU6-1027P LOC124900293 POU2F3 OR2L8 BRD10 U2AF1 AGAP5 AC138360.1 RPL26P20 AC004948.1 AC016876.3 SMPDL3A RPL5P16 AL353150.1 SLURP1 TULP1 FCRLB ENSG00000254914 TRMT5 RNA5SP205 RN7SL735P FOXP4-AS1
AC137590.1 TSPAN16 AP001922.3 ENSG00000230295 RPS6KA4 ZSCAN29 PMVK RNY3P12 ENSG00000241112 GLIPR1L2 MIR325HG RN7SL840P H3-3B AC092849.2 TAS2R30 SAMM50 RAD9A RNA5SP176 ENSG00000259746 WDFY3-AS1 AC011995.1 CAMKMT RNU6-1125P ENSG00000256292 CCND2-AS1
ENSG00000226820 AC006159.2 LINC02608 ENSG00000272661 ENSG00000258461 B3GNT2 UQCRHL ZFP91P1 LINC03210 RAB11B-AS1 MIR548D1 RPL17P19 DNAAF3-AS1 ATPSCKMT C4orf51 AC010538.1 CACNA2D1 ENSG00000255016 AL390208.1 MYRF-AS1 MIR6076 KRT18P59 COPG2 SERAC1 KCNAB1
AC092139.1 ENSG00000217495 HADHAP1 ENSG00000274199 FAM111A-DT PMF1-BGLAP SLC22A1 SPEM1 LOC124906195 AL512303.1 VMO1 ENSG00000279107 CELA2B AC006055.1 AL929236.1 IGFBP4 LINC03102 LINC02052 ENSG00000260475 ENSG00000216906 LOC101929998 IGLV1-51 TBP NEIL2 TMEM25
LHX9 PDZRN3-AS1 AC019197.1 LOC124904153 HHAT GNG7 LOC100419016 IL20RA PABPC5 SP7 ITPKB-IT1 RORA-AS2 MTRF1L LRRTM2 RNU6-297P AC020558.1 RPS6P9 ENSG00000268541 RHBDL2 GNB1 AC025370.1 SNORD115-35 MIR4312 EIF4EBP2 ENSG00000184617
SNORD115-13 LINC00324 AL132875.2 AC026991.1 TOGARAM1 TNFRSF10A-DT AC092142.2 MACROD2-AS1 AC012508.1 ENSG00000224825 AC005899.5 AC084782.1 SNX33 FAM181A-AS1 NT5DC1P2 SERPINA12 RN7SL261P TNP1 AC021506.1 SLC47A2 SCRT1 CHUK RNU6-172P AC004830.2 RPL21P40
ENSG00000259397 ENSG00000277766 ENSG00000226558 ENSG00000239293 RGS22 AL158832.1 RN7SL192P GRK5 MIR4252 AC100801.1 KAZN ENSG00000280003 COL4A3 AL591504.1 LOC780529 KPNA1 ENSG00000231909 KRT18P60 SEPTIN7P3 ENSG00000227718 CABP7-DT SMYD5 ENSG00000235926 LOC100422493 AP002856.1
GALT LOC124901168 LOC124902815 ENSG00000268364 RPL7P12 IGHV3-65 MIR298 ENSG00000267408 COL4A2-AS1 ENSG00000274212 SUCNR1 SNORD116-5 MIR4639 TMC5-AS1 ZNF879 RRS1-DT LOC102723566 KRT72 AC087284.1 ENSG00000248145 AC034238.2 SRPK1 SNRPCP9 AP1B1 MTATP6P26
SEPHS1 U73169.1 MAP3K21 ENSG00000280473 SYNPO ENSG00000253823 ENSG00000244676 MIR371A BRWD1 ZDHHC16 MTND1P5 ENSG00000243659 CIDEB TAB1 SNORD124 AP002478.2 MAP7D2 NOTCH4 AC012313.7 TRAV38-2DV8 TENM3 OR51D1 KCNJ14 ENSG00000280153 ENSG00000273957
PLS1 TSPAN14 ENSG00000227406 ENSG00000259088 RB1CC1 AC100871.2 DNM1P47 EIF2AK1P1 RNY1P15 ATG5 AL022313.4 ENSG00000239641 RNU6-713P PFKFB1 RNU6-880P ENSG00000257680 BGN SLC4A4 MTATP6P14 ENSG00000231294 MCRS1 TCL1B ENSG00000223608 ENSG00000270443 AL080284.1
AL359881.2 MIR762HG LINC00560 ERVK3-1 AC005920.2 AC005520.5 TMED9 ENSG00000267005 MTND6P14 CCDC85B ENSG00000257604 DUSP19 ESCO2 ENSG00000248288 ENSG00000235069 PTCD2 ENSG00000223650 NPM1P25 C17orf47 PPM1G HSPA8P4 FAM174A RAB11FIP3 LINC00539 HSPD1P10
ZMYM2 ATP6V0E2 LRRC61 RNU7-80P AC009166.1 ENSG00000223396 AC092620.1 AC073263.1 AP005137.2 TAB2-AS1 F3 RNA5SP390 ENSG00000279219 AL138733.2 SLC7A7 SORL1 LOC645482 ENSG00000163156 CLEC2A GMDS CDC7 ENSG00000253980 DUOXA2 SNORD17 B4GALNT2P1
HNRNPLP1 ENSG00000270257 YIF1B TLCD3B MS4A15 RNU6-1039P LINC02141 RNU4-92P RNU6-1181P ENSG00000240002 ASPHD2 ENSG00000234107 ENSG00000224289 ENSG00000235285 AC108449.1 AC022929.2 ENSG00000271248 UHRF2 TUBA3C AC004014.1 CDRT8 ENSG00000270136 OSBPL7 FBXL22 RAB3B
IL36RN ENSG00000240524 ENSG00000279533 ENSG00000255439 AC244517.9 MIR3912 USP21 ENSG00000276431 PLCB4 ST13P19 HEXB LINC00452 AC012676.3 RNU6-288P RPL31P49 RN7SL240P ENSG00000275589 ENSG00000273537 ZNF132 ENSG00000197744 ULK1 OR52E7P ZNF626 AC009509.2 NPR3
GJD3 RPS4XP3 ENSG00000272789 GPR108 SERPINB10 MTNR1B ADGB U8 DDX1 CABIN1 LOC105377853 SNORD115-15 NR2C2AP LOC100421674 LOC729732 ENSG00000278725 OR8H2 AC009063.1 DEFA4 RNA5SP43 PPIAP26 CFAP52 TMEM171 METTL6 VMAC
PAX3 ENSG00000270870 IL20RB HPYR1 EEF1GP4 AL357832.1 AC090589.3 ENSG00000275875 CYB561D1 ZNF681 ENSG00000280247 AC113607.1 TRIM38 MT-TH RNU4-46P ENSG00000245112 ARNT AC005899.8 RASSF9 IGHD3-16 ENSG00000244247 ENSG00000270807 ENSG00000232928 LLGL1 ENSG00000224620
RPL23AP89 IFT46 ENSG00000111780 AP001363.1 SPRED2 DCAF4L2 AC004854.2 NT5DC3 ARL5C ADAM20 ENSG00000277878 INSYN2B KIF16B ZNF689 CLPS LOC101928557 TLCD1 SHANK2 ENSG00000227028 ENSG00000279282 LINC03011 RNA5SP440 ENSG00000274892 AL356277.2 EMC6
